negative regulation of hematopoietic progenitor cell differentiation
Mus musculus, Gene Ontology annotations

Any process that stops, prevents or reduces the frequency, rate or extent of hematopoietic progenitor cell differentiation.

Identifier: GO:1901533
Synonyms: down regulation of haematopoietic progenitor cell differentiation; down regulation of haemopoietic progenitor cell differentiation; down regulation of hemopoietic progenitor cell differentiation; down-regulation of haematopoietic progenitor cell differentiation; down-regulation of haemopoietic progenitor cell differentiation; down-regulation of hemopoietic progenitor cell differentiation
Parent terms: is a negative regulation of cell differentiation; is a regulation of hematopoietic progenitor cell differentiation
Regulates: negatively regulates hematopoietic progenitor cell differentiation
Child terms with annotated genes: negative regulation of hematopoietic stem cell differentiation (5); negative regulation of myeloid progenitor cell differentiation (1); negative regulation of lymphoid progenitor cell differentiation (4)
Aspect: biological process
Evidence codes: IDA direct assay; IEA electronic annotation; IMP mutant phenotype; ISO sequence orthology

Genes annotated directly (3):
- Mettl14 (methyltransferase 14, N6-adenosine-methyltransferase subunit): acts upstream of, IMP PMID:29290617; ISO
- Mixl1 (Mix paired-like homeobox): involved in, IDA PMID:19038793
- Myb (Myb proto-oncogene, transcription factor): involved in, IEA; ISO

Further genes annotated to more specific terms (10):
Nfe2l2 Pcid2 Hspa9 Tmsb4x Notch1 Tcf15 Hes1 N4bp2l2 Dpf2 Hes5
